# hepoxilin biosynthetic process (GO:0051122)

Organism: Mus musculus
Source: miEAA, GO Annotations indirect mature

microRNAs (10):
- mmu-miR-129-1-3p
- mmu-miR-129-2-3p
- mmu-miR-181b-1-3p
- mmu-miR-1896
- mmu-miR-3059-5p
- mmu-miR-3064-5p
- mmu-miR-3071-5p
- mmu-miR-3085-3p
- mmu-miR-3473c
- mmu-miR-96-5p
